# Kidney-L1-Endothelial

Organism: Homo sapiens
Source: Enrichr library Azimuth 2023
Set type: marker genes of a cell type
Resource: https://azimuth.hubmapconsortium.org/

Genes (9):
CEACAM1, SLCO2A1, CALCRL, TEK, ADGRL4, FLT1, PLVAP, NOSTRIN, EGFL7
